Kinase: MAPK7 (mitogen-activated protein kinase 7)
Species: Homo sapiens
Database: KEA3, ARCHS4.coexp library
Content: genes co-expressed with the kinase across public RNA-seq samples

Co-expressed genes (300):
ABL1 ACIN1 ACTG1 ACTN1 ACTN4 ADAMTS7 ADGRA2 AKT1 AKT1S1 ANAPC2 ANKRD52 AP3D1 APH1A ARAP1 ARAP3 ARFGAP1 ARHGDIA ARHGEF11 ARHGEF2 ARRB2 ATN1 ATP13A1 ATP6V0C ATXN2L ATXN7L3
BAG6 BAX BCAR1 BCL9L BSG BTBD2 CAPN15 CAPNS1 CARM1 CCAR2 CCDC71 CD276 CDC42BPB CDK16 CEBPB CENPB CHERP CHMP4B CHPF2 CKAP4 CLASRP CLCN7 CLPTM1 CNN2 CNOT12
CNOT3 COL6A1 COL6A2 CORO1B CPSF1 CPSF7 CSNK1D CSNK1G2 CTDNEP1 DAPK3 DBN1 DCAF15 DGCR2 DHX34 DLGAP4 DNM2 DVL2 DVL3 ECE1 EFEMP2 EFHD2 EHBP1L1 EHD1 EHD2 ELF4
ELK1 EML3 ERF EXOC7 FBRS FBRSL1 FBXL19 FKBP10 FLII FLNA FMNL1 FOSL2 FSCN1 FZD2 GANAB GATAD2A GMIP GNAI2 GNB2 GRINA GRK2 GRN GSK3A GTF3C1 GTPBP1
H2AX HCFC1 HDAC7 HNRNPUL1 HNRNPUL2-BSCL2 HSF1 ILF3 IMPDH1 INO80E INPPL1 INTS1 ISY1-RAB43 KDM5C KHSRP KLF16 KMT2B LAMP1 LASP1 LDB1 LEMD2 LENG8 LLGL1 LMF2 LMNB2 LOXL1
LRP1 LRP10 LZTS2 MAML1 MAN1B1 MAP2K2 MAP3K11 MAP3K3 MAP7D1 MARK2 MAZ MBOAT7 MED15 MED25 MGRN1 MICAL1 MIDN MINK1 MLLT1 MMP14 MOGS MRC2 MTA1 MXD4 MYH9
MYO9B NACC1 NADK NCKAP5L NCLN NCOR2 NDOR1 NDST1 NECTIN2 NELFB NIBAN2 NT5DC2 NUCB1 OGFR OSBPL5 PACS1 PBX2 PCBP1 PCNX3 PDLIM7 PFKL PGAP6 PHC2 PHRF1 PIK3R2
PIP5K1C PITPNM1 PKM PKN1 PLCG1 PLEKHM2 PLOD1 PLPPR2 PLXNB2 PNPLA6 POFUT2 POM121 PPP1R12C PPP1R18 PPP1R9B PPP6R1 PRKACA PRKCSH PRR12 PRR14 PRRC2A PSAP PTMS PTPN23 PXDN
PXN RAB11B RAB35 RAB5C RAI1 RAPGEF1 RARA RAVER1 RBM15B REXO1 RIPOR1 RNF44 RNPEPL1 RPS6KA4 SART1 SBF1 SBNO2 SCAF1 SCARF2 SCRIB SCYL1 SDF4 SEC61A1 SELENON SEPTIN9
SERPINH1 SETD1A SETD1B SF1 SF3A1 SF3A2 SH3BP1 SH3BP5L SH3GL1 SKI SLC12A4 SLC16A3 SLC38A10 SLC4A2 SMARCB1 SMG5 SNRNP70 SORBS3 SPI1 SRC SRCAP SREBF2 STRN4 SUPT6H SYDE1
SZRD1 TAOK2 TCF3 TELO2 TFE3 TGFB1 TIMP2 TKT TLN1 TMEM184B TMEM259 TNFRSF1A TNRC18 TP53I11 TPD52L2 TRAF7 TRIM28 TRIOBP TSPAN4 TTYH3 TUBB TYK2 U2AF2 UBA1 UBALD1
UBTD1 ULK1 UPF1 USF2 USP19 USP5 VASP VAT1 WDR1 WDTC1 WIZ XAB2 YKT6 ZBTB12 ZBTB7B ZC3H3 ZC3H7B ZDHHC8 ZMIZ2 ZNF316 ZNF598 ZNF646 ZNF787 ZNF865 ZYX
